Organism: Rattus norvegicus
Source: NCI-Nature Pathway Interaction Database, Enrichment Map gene sets
Note: members projected from human orthologs

Genes (38):
- Casp3 (caspase 3)
- Maf (MAF bZIP transcription factor)
- Egr4 (early growth response 4)
- Prkcq (protein kinase C, theta)
- Egr1 (early growth response 1)
- Irf4 (interferon regulatory factor 4)
- Fosl1 (FOS like 1, AP-1 transcription factor subunit)
- Pparg (peroxisome proliferator-activated receptor gamma)
- Foxp3 (forkhead box P3)
- Dgka (diacylglycerol kinase, alpha)
- Ptgs2 (prostaglandin-endoperoxide synthase 2)
- Cblb (Cbl proto-oncogene B)
- Batf3 (basic leucine zipper ATF-like transcription factor 3)
- Il4 (interleukin 4)
- Egr2 (early growth response 2)
- E2f1 (E2F transcription factor 1)
- Nfatc3 (nuclear factor of activated T-cells 3)
- Tnf (tumor necrosis factor)
- Tbx21 (T-box transcription factor 21)
- Csf2 (colony stimulating factor 2)
- Rnf128 (ring finger protein 128)
- Il5 (interleukin 5)
- Faslg (Fas ligand)
- Itch (itchy E3 ubiquitin protein ligase)
- Il2 (interleukin 2)
- Gata3 (GATA binding protein 3)
- Ctla4 (cytotoxic T-lymphocyte-associated protein 4)
- Egr3 (early growth response 3)
- Fos (Fos proto-oncogene, AP-1 transcription factor subunit)
- Cdk4 (cyclin-dependent kinase 4)
- Junb (JunB proto-oncogene, AP-1 transcription factor subunit)
- Pou2f1 (POU class 2 homeobox 1)
- Il2ra (interleukin 2 receptor subunit alpha)
- Jun (Jun proto-oncogene, AP-1 transcription factor subunit)
- Cd40lg (CD40 ligand)
- Slc3a2 (solute carrier family 3 member 2)
- Ifng (interferon gamma)
- Ptpn1 (protein tyrosine phosphatase, non-receptor type 1)

Pathway: Calcineurin-regulated NFAT-dependent transcription in lymphocytes
